Organism: Homo sapiens
Source: Harmonizome dataset HMDB Metabolites of Enzymes
Set type: metabolite
Association: protein-metabolite associations by manual literature curation
Measurement: association by literature curation

Genes (34):
MTTP, PNPLA4, CETP, PNLIPRP2, PNLIPRP1, APOB, MOGAT1, PLB1, DGAT1, LIPF, APOA4, LIPC, CD36, CPT1B, DGAT2, CEL, PNPLA3, PNLIP, LPL, LIPE, MOGAT3, MOGAT2, P4HB, LIPA, MGLL,
APOA5, SLC27A1, CPT2, CPT1A, APOC3, APOE, APOA1, CES1, LIPG

Gene list: TG(15:0/20:5(5Z,8Z,11Z,14Z,17Z)/18:3(6Z,9Z,12Z))
Link: http://www.hmdb.ca/metabolites/HMDB43729
